# cell wall part

Organism: Homo sapiens
Source: Harmonizome dataset COMPARTMENTS Text-mining Protein Localization Evidence Scores
Set type: cellular component
Association: protein-cellular component associations from automated text-mining of biomedical literature
Measurement: association by text-mining

Any constituent part of the cell wall, the rigid or semi-rigid envelope lying outside the cell membrane of plant, fungal, and most prokaryotic cells, maintaining their shape and protecting them from osmotic lysis. (Gene Ontology, GO_0044426)

Genes (138):
AGPS, CABYR, GNB1L, FSCB, GZMH, ARAF, EXT1, MEOX2, SLC44A2, SLC6A16, SLC6A9, METTL3, SLC6A13, LSM4, SLC6A12, LSG1, LYZ, SLC6A14, SLC6A18, SLC27A5, SLC6A20, SLC6A17, XYLT2, SLC6A15, SLC6A11,
SLC6A5, SLC6A8, ADGRL4, PGLYRP2, RPLP1, CELA1, SULT4A1, PTGDR, USP4, SLC6A3, PMM2, LMBRD1, NDST1, SLC6A19, PERP, TUBA1C, SLC6A6, CYP51A1, PPAN, STRN, PCTP, KIF15, ATXN2, FCN3, EBF1,
FER, INVS, NOS3, KIFC1, VEGFA, PTMS, MLLT1, PEX1, MCRIP2, LYST, CYP20A1, CHL1, ASNS, TUB, AHCY, GUSB, KDR, GALP, ADD1, DAND5, UGP2, TP53INP1, IRF6, MPG, POLDIP3,
HAND1, CRYGD, PPP1R15A, PYCR1, SLC6A2, MANBA, PDSS1, SPAG9, HBA1, PIN1, HBA2, C1QBP, PRDX1, CEL, SKAP2, RTN4R, TREH, TPX2, SLC6A7, ANXA6, OAT, MGAM, EIF2AK3, HSPA1A, HLA-G,
RHEB, ATN1, SLC6A1, CARD17P, CENPV, COX5A, MYB, CP, PPP1R12A, TERF1, SLC6A4, TXN, DECR1, SAG, MYD88, TUBA1A, MGAT4C, HMGA2, TICAM2, MGP, CSN2, CAV1, SERPINA4, GCK, CSN1S1,
OGDH, OLR1, SDF4, FLT1, FGF2, IL1B, G6PC1, ITGA2, VWF, JUP, FLG, LAP3, ATF4
